# FRK (fyn related Src family tyrosine kinase)

Organism: Homo sapiens
Source: KEA3, STRING library
Content: functional partners from STRING

Associated proteins (1632):
MIR1915HG, DES, RASGEF1B, FAM174C, STK24, STAP2, LRP2BP, PTPRH, GADL1, IL6ST, TNS1, ACE2, AGO3, KAT2B, ASB4, RGS12, GPI, RHBDL3, DNM2, TMEM45A, MITD1, CAMK2G, AGAP10P, TLR10, PARP15,
DMC1, ARSA, KRAS, CDK6, SYCN, USP6NL, ZNF618, HSP90AA1, INHBC, CNN2, MPV17L, SLC25A36, MAN2C1, PP2D1, CLNK, SCRIB, SLC16A3, STAT5A, STAP1, ALG1L2, QPCT, APOE, HMCN1, MCF2L2, ZNF557,
CD59, ZNF431, SDF2L1, OMD, ARHGAP5, FOSL1, PAK3, CD79A, PTPN11, INS, ACTL6B, SLC27A5, CCDC144A, INPP5E, UBE2A, SLMAP, ZFYVE19, GUK1, PDCD6IP, PIGA, BRAF, FUCA2, STAT3, MSTN, BMP2,
RGS13, SLC35E3, JAK3, CDKL4, HP, PIK3CD, PALS1, WNT9A, VLDLR, ULK3, RND3, TRAF6, MORC4, ADAM10, RRAD, BMP4, ZNF664, STYK1, HMGB2, HNF4A, PIM3, STK25, ASB18, ARF5, ARK2C,
KDM6A, AGAP3, CCDC141, PDZK1, SHC4, NIT2, BAZ2A, DOK4, UBE2T, KHDRBS1, CABP4, MACF1, INHBB, PTK2, FABP5, PIK3CG, ARL5C, UGT1A3, ANKRD17, GSDMD, CTSG, ADAMTS9, KIAA1614, TCN1, ARL9,
SMARCC2, HES1, CDK15, PTPN7, ACTR10, RABL2B, HSPBP1, NR4A1, DAB2, UGT1A6, RAD54B, GRB2, CDK16, PDPK1, FYB1, DAAM2, GDPGP1, ANKRD62, CENPE, PTPRB, FAM153B, SPMIP5, ZNF665, GAB4, SPTLC3,
OS9, SLPI, CYTIP, DPY19L3, DERL3, PYCARD, DIAPH1, LRP8, MAPK14, PKLR, AR, DCC, RERGL, PARD6B, NCOA2, EPHB3, PDP2, ANKRD44, UBE2O, MAEA, AZU1, UBE2N, PAX6, RHOC, UBE2E3,
RRAS2, RBKS, ARL13B, GAPDH, TRAPPC11, PTPRM, TGFB1, FMN1, ARL17A, MAP3K6, PPP1CC, CSF1R, PICK1, TAMALIN, CDK18, AXIN2, SMARCC1, INPP5J, ZNF622, AGAP2, RCSD1, ACTB, PTPN20, ARL1, FKBP15,
PTPN12, TAF7, TRAF7, PEX11G, UAP1L1, MAPK15, ITGB1, ACTR3, SOCS4, BDNF, BTG2, TIMP3, PLCB1, CDC42, RHOBTB2, SYK, HSD17B2, STAM2, EIF3J, CDK1, SPTBN2, MPP3, NME8, FOXD4L1, PDLIM5,
ITGA2, PLCB4, CDK5R2, RGS14, SLC16A8, RGS4, MAP2K2, CACNA1A, RHEBL1, FER, PPP1CA, ADAM15, ZNF106, TLR6, CEP192, NLGN2, INPP4B, THAP5, STK40, PTPRS, LEFTY1, LEFTY2, MDS2, AURKA, CSNK2B,
MAPK10, MGAT4C, EYA4, DCTPP1, IER3, FKBP2, AFAP1, FUCA1, HTRA1, MAP2K4, UBE2R2, CSNK1A1, TLR1, BNIP2, DOCK2, TNK1, MYL12A, AVL9, SEC22B, ZBTB8B, H3C11, SHANK1, NELFA, GRIN2B, FKBP14,
NPAT, MDH2, LLGL1, VAV2, HUNK, OSCAR, EIF1AD, PSKH1, AGAP1, TNK2, STK11, CELF2, OLFM4, SFN, ADRA1B, FZD1, ACTN4, FSIP2, TSPAN2, KIRREL1, UGT1A5, EGFLAM, WDPCP, TRPS1, RHOF,
NCKAP1, RASD1, INPP5K, TFPI, FRAT1, PIK3C2B, PDGFRB, TK1, RDH16, FES, KDM5B, PPP2R5B, DAB1, NTF4, GRK2, OR51E2, RGS20, PTPRA, TNS2, ZNF268, RPAP2, PAK4, SOCS5, MTOR, CELF1,
RESP18, CFAP69, UBE2D2, PTPRK, GRB10, UNC13D, LAT, ARL15, LRIT3, E2F3, DSP, ZSCAN30, ENO2, CYB5R3, RAC3, KPNB1, PIK3CA, FZD5, EYS, USH1C, RAB2B, NCK2, PTPN9, DIRAS2, FKBP8,
ERBIN, POU6F1, TJP2, PLEK, ADA2, FAM228B, RGS5, ABI2, CFI, EFNA2, STAT5B, MAPK9, UAP1, ERBB4, KLF13, PLCD3, TRPV4, RGS19, DERL2, APOA4, PNCK, PPM1K, TRIM72, PDXK, CLIC3,
DOK3, TXNDC5, JUP, CTDSP2, ANKHD1, DNASE1L1, FOXP2, DERL1, ITSN2, TLR7, KAT2A, EXOC3L4, CAPZA2, ZNF713, GEM, PAFAH1B1, IL2, CCT8, ANK1, MAP2K1, RAB42, GUSB, DYRK1A, PTPRO, PHKG1,
TNFRSF10D, TSSK3, DOCK4, CLIC2, DSCAM, STK11IP, FKBP1C, H3C12, SEC61B, REM1, NGF, ZNF471, GHDC, HRAS, PPP2R5E, DNAJC3, XRCC3, YAP1, C3, PTPRG, SERPINA10, GDF6, ZNF556, CUL5, DNAAF1,
KIT, AGTR1, PTX3, AGAP6, UBE2J1, COL28A1, FNBP1, TIMP2, SYNJ1, ERBB2, EEFSEC, STK32A, FYN, PALS2, CNKSR2, KIF6, PRKACA, CCDC186, GNRHR, AVPR2, FGR, MAB21L3, PRKDC, GYS1, RHO,
BAZ2B, ARMC8, PCDHA4, ZNF644, TRPC6, ADAM32, ETV6, RHOG, FTL, UBE2U, RAP2A, PARP2, ZNF442, ACTR3B, MYLK3, EPPIN, ANKRD36C, RGS8, RHOH, INF2, NEK6, ANO1, YWHAZ, CDH17, PI4KB,
APC, DSTN, LRRC52, H3C7, PPP2R5C, DVL1, NOS3, PPT1, CDKL2, CRK, BLNK, SMG1, RTP2, EPS15L1, AURKC, UBE2B, AKT2, MEGF6, CHST2, PEAK1, LTF, VRK2, ERLEC1, ETNK2, PRDX6,
TLR2, LRIT1, TM4SF4, GNAL, SIAH1, CISH, MAPK3, DIRAS3, TSSK6, TOLLIP, CAV2, PTPRU, EFNA3, BRD2, CAMK2B, RAP1A, SULT1B1, ARHGAP35, ANKRD36, EPHA4, MAPK12, NAA10, ZNF814, SLC17A4, PRSS23,
GLB1, TNS3, MIPOL1, MPP2, ERBB3, TRIB1, HIPK4, UBE2D4, RERG, BMP10, RASL11B, CHKA, PDZRN3, CTNNB1, IMMP2L, PPM1E, LRGUK, STX17, ANKRD36B, RHOD, NODAL, PIM1, ARRDC2, ARL4D, HEXB,
TNRC6B, SOS2, MMP8, RAD51C, RET, MRAS, GDF1, RAPGEF1, IGHV3-15, PHLPP2, INTU, STK3, SEC23A, SYNJ2, KIF11, GDF11, CHI3L1, OCRL, CCDC125, TMEM182, UBE2L3, ZNF91, HELB, FLT1, DOK1,
HMGB1, ARL10, TJP1, ABCA9, LIPG, PTPN1, LRRC19, SIAH2, TNFRSF10C, SHC3, SHB, BZW2, LRIG2, GDF5, RBPJ, PPEF1, H4C16, CFP, PLCH1, SPATA6L, ARL14, UBE2W, ZNF493, DOK7, HS3ST5,
MPDZ, CRACR2A, FAM78B, RALA, ACP7, DAPK2, IGDCC3, DOK5, PXN, RAB2A, GGH, RND1, ACSL6, BTK, FAM221A, CXCL1, GRIP2, DNM3, REL, CLN5, RIT1, ZNF793, GRN, KIF20A, FGD4,
FRAT2, EVL, ENAH, RASGRP3, AURKB, YWHAE, TEC, PIK3CB, CTNND1, SH3PXD2A, ALG1, C6orf120, GDF7, FCRL5, MAP3K15, APC2, MAP3K5, ZNF791, PIK3C2A, NGEF, BRD4, DUSP7, CACNA1S, CHRM2, CRISP3,
FGFR4, CBL, SH2D1A, FCHO2, SCNN1A, AGAP4, TOM1L1, ANKS4B, POTEC, SF3B4, NTF3, CETP, EP300, DICER1, LYZ, RHOB, TOR1AIP2, FKBP1B, GATA1, A1CF, DVL2, RASL11A, AKT3, FZD7, CDKN2A,
PIGR, MAP1LC3B, PPEF2, H3-7, VAV1, S100A7, NCKAP1L, ODF2L, BARX1, RAP1B, NUMBL, EPHB4, MAPK13, MAPK11, EPHA5, NEO1, INPP5B, CCNE2, CSK, PLCG1, DLG5, PPP1R3F, DLG1, UGT1A4, CTBP2,
C8A, SLC2A2, CHKB, SYNJ2BP, NOTCH1, CACNA1D, ACTR2, FKBP7, PRG3, DLG2, DDX56, PAK2, KDELR3, SMAD2, NEDD9, RNASEL, FAM107B, CCDC30, FOXR1, SDCBP, RGS18, PPM1B, TGFB2, AP2A2, EFNB1,
ALG2, NR0B2, FGF13, SLC11A1, KIAA1328, RAC2, F12, CREB1, DCBLD2, GALNS, SH2D5, TSSK2, PPFIBP1, DNM1, WDR64, UGT1A8, MAPK1, HERC3, TSPAN8, PTPRZ1, BRDT, PAQR3, DAAM1, PCSK5, SGK2,
ITGB3, PKM, LRRC17, EIF4G1, EPHA3, RGS1, GDF9, SASH1, SEC23B, UBE2E1, LRCH1, ARHGAP45, AGAP5, FZD8, MAPK8, PARP1, STAT4, ALG11, XYLB, RHEB, JAG1, ANKLE1, CAV3, CYFIP1, MAP7D1,
SNN, RAC1, MAP2K6, SHANK2, PCMT1, UGT1A1, TNFRSF10B, PIDD1, EFCAB11, CDC34, MYC, ARHGAP6, MIB2, DOCK10, CSN2, PLCG2, PTS, CREM, MAP1LC3B2, CPLANE2, PTP4A1, ORC4, MYD88, IST1, E2F5,
CTTN, EPHB1, ARL11, BAIAP2L2, IGHV3-43D, FKBP6, HERC4, CASK, MPO, WAS, PTPN2, PTPRQ, ADAMTS10, RHOT2, CAV1, H4C3, PTPN23, ATP9B, RIT2, ILF2, RAD51, ILK, BAZ1A, BMP15, KCNA5,
RTKN2, MPI, GRB7, GRB14, RETN, REST, HRNR, ARL4A, ZFYVE1, RPS6KB2, CDKL1, TRAPPC1, RASEF, MCF2L, USP32, BIRC6, AP2A1, DDX27, GM2A, TRPV6, PTP4A3, EFNA5, CANT1, BLTP2, SLC16A4,
CA5A, RASGRF1, KHK, EFNB2, TERT, PLCB2, LNX2, STYXL1, HTN1, PRKACG, ARL5A, NIM1K, MAGI3, SSH2, IMPDH1, MIB1, FAM78A, PIK3R1, UNC80, TCEAL8, MLANA, BPI, PCBP1, PTPRE, RAB12,
KYNU, IKZF3, PDZD11, IL12RB1, PLCD4, BRD3, UBE2L6, SLC67A1, TWF1, MAPKAPK2, PTPN14, TAB1, STAT1, DUSP4, AGA, PRKACB, FN1, TCF7L2, BMP8A, TNFRSF10A, IGF1, HTN3, DOK6, STK33, NYAP1,
IRS1, IGHV4-38-2, NHERF4, CPNE1, CEP290, FGFR2, UBE2Z, MAPK6, CASP3, NEU1, CYP3A43, FZD4, PGLYRP1, GSK3B, ORM1, ADAMTS6, BSG, ATF3, CCT2, CHIT1, CFB, TP53BP2, CD63, RAD51B, PELI3,
ARPC1A, CREBBP, RYK, SKAP2, GALK2, CYP3A5, ATP5PF, SHC2, FBXL16, INVS, ACE, UBXN10, DSCAML1, CAMK2A, NUMB, MYL12B, CD40, MAN2B1, BMP8B, SWT1, FRS3, SHH, MYLK4, TRIB3, RAB4B,
HACE1, PLAGL2, DERA, TMEM212, RGS21, PLCH2, ARHGAP15, ARSB, GRIK2, PI3, ZBTB24, DUSP6, SSH1, CBLB, ABI1, APP, LIPC, PPM1N, TP53RK, YWHAG, HSPB1, PPP1CB, PPM1L, ZNF506, SMO,
BUB1B-PAK6, EIF4G3, TMEM47, CHIC2, TRPC3, GP6, AKT1, FLT4, TGFB1I1, SIAH3, CALM1, RPL10L, CAMK1G, BMP5, PASK, PFKL, FZD9, SEMA3B, LRRC4, CHRM3, NFKBIB, TXN, AGPS, RAB5A, DEFA4,
GDF10, KHNYN, DIAPH3, PTEN, WASL, HLA-DQA1, PLCL2, TEN1-CDK3, RGS2, CALM2, SOCS2, BZW1, HSD17B11, TUBB, NEXN, RAB14, RABL2A, HSPG2, B3GLCT, HDAC3, PPT2, PTPN22, ERP44, EMC8, NFKB1,
TAF7L, EFCAB3, VCP, ACAA1, SOD1, CRKL, RGS3, CEP104, A1BG-AS1, CERS1, ZFPM2, C9orf152, MELK, CDK2, CACNA1C, FKBP10, PLCE1, KLF8, VRK3, CDYL2, FABP1, CT45A3, PAPLN, PDZD7, FOXD4,
PDIK1L, ZNF774, FOS, GSTO2, PRTN3, LRRC1, RGS17, CCL24, IGLL5, ENO3, SOS1, ARL8A, GRAP2, DUSP12, INPPL1, SGK3, COL8A1, FBXW11, DST, LPP, GRIN1, TMEM234, PGLS, PLAC8, GDI2,
TSSK4, RAP1GDS1, KLF16, GDF2, FHDC1, RAF1, ARF1, NMRK1, SRGAP1, SOD2, TRPC4, VAV3, EEIG2, E2F4, CD247, FMNL1, SULT1C2, EGFR, ISYNA1, ABI3, PLCL1, TSPYL2, SAG, ETNK1, ASTN2,
STK4, SFT2D2, B2M, CCDC122, RNASE3, RPL10, NR1H4, CREG1, AZI2, GRIN2A, CTBP1, BPTF, CHLSN, PDE6A, CNKSR3, RAB11A, RPS6KB1, CDK5, PPP6C, DOCK11, GRM1, PPP2R5A, RGS11, RB1, GDF3,
FMN2, NOTCH3, CDK3, EFCAB6, ZNF26, CHP2, RNASE2, SLC11A2, STK17B, UBE2I, PLD2, BCL2L14, PRKAA2, DNAJC6, RAB27A, TTR, DYNC1H1, TCERG1, HSD17B10, UBE2D1, IYD, CLIC1, CBLC, ENO1, ZC3H13,
IL16, ALB, FAF2, SAMSN1, CLIC4, RNF111, EPHB2, STK38L, PAG1, ARF3, LONRF2, SH2B3, CAMP, CAP1, CLIC6, EFNB3, CALM3, LRRC7, HTR4, PPM1A, IL10, FKBP11, NAA11, GOPC, KPNA5,
MRPL16, ATXN3, PPP3CA, KCNMA1, FOXP4, UBE2E2, PRKCD, NCK1, STK39, SLC2A5, KIAA0930, FDCSP, E2F8, KLRD1, RAB39B, CLTC, REM2, SNX29, SAMD5, NHERF1, TRAP1, MED28, SHISA9, AGRN, NRAS,
KRT20, ZNF383, BEST1, HS3ST6, FKBP1A, DNAJC10, UGT1A9, UBE2K, RHOV, PPM1F, NPC2, PPP3CC, ATP10B, CTSZ, MARCKS, YWHAQ, CACNA1F, SLC37A2, ATAD2B, EIF4G2, HGFAC, FNBP1L, TOGARAM2, TLR3, PARD6A,
ILKAP, FTCD, GSK3A, LCP2, RAB39A, SPTAN1, GCM2, GYS2, BMP7, RAB4A, PTPRF, PTPN13, PPP2CB, NFATC1, RHOA, LCLAT1, PARD3, SHROOM3, NAPRT, JAK1, UGP2, NEDD4, UBE2C, ARMS2, SOCS6,
RASA1, CPPED1, LLGL2, FRS2, COL10A1, ABCA1, UBE2S, TRIM23, PAK1, STK38, ZBTB20, ARL17B, RGS7, CYP3A7, IL6, YWHAB, PRKX, WFDC1, RAB25, GNAS, EEIG1, SLIT3, JAK2, EFNA1, ELANE,
OR2B6, FZD6, RASD2, DRC8, DPP7, RAD51D, ABCC9, IGF2, KLKB1, PTPRT, GNS, COL4A6, PTPRJ, IQSEC1, RSAD2, CFL1, WNT2B, ALDH8A1, GCA, PTPN3, TLR9, EYA1, USP8, YWHAH, PPM1D,
DSN1, MAPK4, RPS6KA5, TBC1D8B, MNDA, WNT1, GAK, IL17REL, HMCN2, KDR, CD4, INPP5D, TACC1, VPS35, REN, CYP3A4, KIF16B, CYP2C9, SPMIP10, ANXA2, SGTB, RHOBTB1, ANP32B, RGS9, CDK4,
VPREB1, RHOU, CLIP4, ZAP70, TYW1B, ROS1, QSOX1, BMP6, TCTA, GRIP1, H3C2, FGFR1, VAT1, CFL2, CAMK2D, RASA3, PPP2CA, G6PC2, JAG2, ARAP2, TIAM1, INS-IGF2, HEBP2, S1PR1, TMPRSS2,
ARRDC3, DIRAS1, RASGRP1, ARL16, PRKAA1, PPP1R13B, FOLR3, PLEC, FRMPD2, PTPRC, SKP2, MAP2K7, RGS10, SSH3, SPINK13, ADAMTS20, PYGB, CTSA, ADAMTSL3, ARG1, HPSE, EPHA7, HSP90AB1, PATJ, NHLRC3,
ITGB2, WDR1, CHRM5, DNAJB2, RASL10B, SH3BP2, ENO4, AFG2A, TOP2B, AOC1, NHERF2, TP53, RNF213, RGS6, ARL5B, PARD3B, PTPN21, ADCK1, CAPZA1, TEK, UNC79, PSMD1, ANKRD30B, TTN, FZD10,
HCLS1, MATK, TSSK1B, RABGEF1, ESR1, WHRN, PARD6G, SH2D1B, ZDHHC15, XAF1, LRRC57, CASKIN2, DLG3, ARL3, HSPA9, CTLA4, GAB1, ACLY, ORM2, PADI2, SPPL2A, AMH, HSPA4, SKP1, ANK2,
BLOC1S6, HGS, PTPN4, PTPN18, TBKBP1, H3C1, HK1, GTF3A, RICTOR, GCNT3, HSP90B1, MAP2K5, H3C10, AGAP14P, CYSLTR1, RNGTT, MAPKAPK3, RHOBTB3, CD79B, PDZD2, SASH3, TEP1, PDZRN4, ITSN1, ERAS,
CLIC5, LRG1, EEF2, IRS4, DLG4, KHDRBS2, ARAF, PRKN, MYSM1, CTSD, RGS16, PPTC7, DVL3, DECR1, MAPK7, PLD1, OSTM1, ACTL6A, GJA1, IRS2, TUBB4B, ATXN2, ARL4C, PPP5C, BCAR1,
IGHV3-11, STK26, GPN2, SLA2, PLAG1, CORIN, PIK3C2G, VCL, HAX1, EGF, MDM4, HELZ2, FZD2, PTGES2, INHBA, GRID2IP, PPP3CB, CTNND2, PPP5D1P, STAT2, CTSC, INHA, LCN2, PA2G4, PTPN6,
RELN, KNG1, PLEKHH2, ARL8B, INHBE, RILPL2, ANKRD37, UGT1A7, POTEI, RAP2B, PTPRR, PLCB3, CDK17, UGT2B15, ZNF562, ZNF891, PKP4, TGFB3, PIM2, RACK1, MNMIP1, PLCD1, PTPRD, FKBP9, KIF20B,
FKBP4, RAB11B, CAMK1D, GABPB2, PTPRN2, KLF9, KCNU1, RND2, ATXN2L, SPINK9, OSR2, HNF4G, CCNE1, ARF4, FGFR3, PRSS3P2, LNX1, RASL12, C2, SLC51A, BAZ1B, ACOT11, PAK5, SLC37A1, VWA7,
MAP1B, MPP7, DNAJC27, RAB7A, RAP2C, PPM1G, RRAS, KIRREL3, ALG1L1P, OPHN1, FKBP3, CDH1, TRIB2, PIGH, PTPN5, FOXP1, LRRC69, RHOQ, ARF6, LONRF1, ACTN1, ARL6, FBXO15, KDM6B, PDP1,
JUN, PHLDA3, TCTN2, PPP1R3B, GLA, ANK3, PDLIM3, RALB, RNASET2, BMP3, DIAPH2, FHL2, PPP2R5D, GRAP, STAT6, DOK2, GRAPL, VEGFA, PTK2B, HEG1, DMTF1, RHOT1, SERPINB3, DOCK9, SGK1,
BTRC, AXIN1, ZBTB25, CIB1, NANOS1, NEK7, ACTR3C, SHC1, RASL10A, PTPRN, ARVCF, PPARGC1A, UGT1A10, CAMK1, UBE2G1, MYL9, WNT9B, CFH, SIL1, RHOJ, UBE2D3, TLR4, ALK, GDF15, CFLAR,
SLC9A4, EFNA4, PPP4C, PLCZ1, FKBP5, EPS15, SH2B1
